ICD10:D70
Homo sapiens, DISEASES (Jensen lab), knowledge channel; confidence from 1 to 5

Genes annotated directly: confidence 5, MedlinePlus (9):
JAGN1 HAX1 ELANE CSF3R GFI1 WAS G6PC3 VPS45 TCIRG1
